# melanosome organization

Organism: Xenopus laevis
Source: Gene Ontology annotations
Aspect: biological process
Evidence codes: IEA electronic annotation

A process that is carried out at the cellular level which results in the assembly, arrangement of constituent parts, or disassembly of a melanosome. A melanosome is a tissue-specific, membrane-bounded cytoplasmic organelle within which melanin pigments are synthesized and stored.

Genes annotated directly (1):
- pikfyve.L (phosphoinositide kinase, FYVE finger containing L homeolog): acts upstream of or within, IEA

Identifier: GO:0032438
Synonyms: melanosome organisation
Parent terms: is a pigment granule organization
